Set: positive regulation of cytoplasmic transport (GO:1903651)
Species: Caenorhabditis elegans
Database: WormEnrichr library GO Biological Process GeneRIF
Set type: genes linked to the term through PubMed papers that mention both

Genes (12):
fpn-1.1, lst-4, pdhk-2, pmk-1, pmk-3, sma-10, sma-6, tat-1, tom-1, unc-13, unc-18, vps-52
